Columba livia: curated Gene Ontology annotations
Source: UniProt-GOA
Evidence codes: EXP inferred from experiment; IMP mutant phenotype; IPI physical interaction; ISS sequence or structural similarity; TAS traceable author statement

Golgi apparatus (cellular component, GO:0005794)
- lws (G-protein coupled receptors family 1 profile domain-containing protein): colocalizes with, ISS (part of retinal cone cell)

cell body (cellular component, GO:0044297)
- lws: located in, ISS (part of retinal cell)

cytoplasm (cellular component, GO:0005737)
- GAPDH (Glyceraldehyde-3-phosphate dehydrogenase): located in, ISS
- CRYAA (Alpha-crystallin A chain): located in, ISS
- ADH1 (Alcohol dehydrogenase 1): located in, ISS
- UFM1 (Ubiquitin-fold modifier 1): located in, ISS

cytosol (cellular component, GO:0005829)
- GAPDH: located in, ISS
- Cry1 (Cryptochrome-1): located in, ISS (part of retinal cone cell)
- CYC (Cytochrome c): located in, ISS

extracellular region (cellular component, GO:0005576)
- VIP (Glucagon / GIP / secretin / VIP family domain-containing protein): located in, TAS PMID:12535623
- GHR (Growth hormone receptor): located in, ISS
- H8WGE0 (Prolactin): located in, ISS
- MSTN (Growth/differentiation factor 8): located in, ISS

microtubule cytoskeleton (cellular component, GO:0015630)
- GAPDH: located in, ISS

mitochondrial intermembrane space (cellular component, GO:0005758)
- NME4 (Nucleoside diphosphate kinase D, mitochondrial): located in, ISS

mitochondrial matrix (cellular component, GO:0005759)
- NME4: located in, EXP PMID:9305928; located in, ISS

mitochondrial outer membrane (cellular component, GO:0005741)
- NME4: located in, ISS

mitochondrion (cellular component, GO:0005739)
- SUCLG2 (Succinate--CoA ligase [GDP-forming] subunit beta, mitochondrial): located in, EXP PMID:9765290
- SUCLA2 (Succinate--CoA ligase [ADP-forming] subunit beta, mitochondrial): located in, EXP PMID:9765290
- ISCA1 (Iron-sulfur cluster assembly 1 homolog, mitochondrial): located in, ISS

nucleus (cellular component, GO:0005634)
- GAPDH: located in, ISS
- A4GG24 (Paired box protein Pax-6): located in, ISS (part of inner nuclear layer of retina)
- A4GG26 (Paired box protein Pax-6): located in, ISS (part of inner nuclear layer of retina)
- CRYAA: located in, ISS
- K0I5S7 (Estrogen receptor): located in, ISS (part of left ovary; part of germinal epithelium of ovary; part of primordial ovarian follicle; part of granulosa cell layer; part of right ovary)
- A4GG27 (Paired box protein Pax-6): located in, ISS (part of inner nuclear layer of retina)
- UFM1: located in, ISS

photoreceptor disc membrane (cellular component, GO:0097381)
- Cry1: located in, ISS (part of retinal cone cell)

photoreceptor inner segment membrane (cellular component, GO:0060342)
- lws: located in, ISS (part of retinal cone cell)

photoreceptor outer segment (cellular component, GO:0001750)
- rh1 (Rhodopsin): located in, ISS (part of retina)
- lws: located in, ISS (part of retinal cone cell)

photoreceptor outer segment membrane (cellular component, GO:0042622)
- Cry1: located in, ISS (part of retinal cone cell)

plasma membrane (cellular component, GO:0005886)
- A306_00006786 (Actin, cytoplasmic type 5): located in, ISS
- GHR: located in, ISS
- PRLR (Prolactin receptor): located in, TAS PMID:8902221

vesicle (cellular component, GO:0031982)
- lws: located in, ISS (part of retinal cone cell)

CD4-positive, alpha-beta T cell activation (biological process, GO:0035710)
- IL-18 (Interleukin-18): involved in, ISS

absorption of visible light (biological process, GO:0016038)
- lws: involved in, ISS
- OPN2SW (G-protein coupled receptors family 1 profile domain-containing protein): involved in, ISS
- OPN1SW (G-protein coupled receptors family 1 profile domain-containing protein): involved in, ISS
- rh2 (Rhodopsin): involved in, ISS
- OPN1MSW (Rhodopsin): involved in, ISS

activation of GTPase activity (biological process, GO:0090630)
- Q7SX59 (Syndecan): involved in, ISS

carnitine metabolic process, CoA-linked (biological process, GO:0019254)
- CRAT (Carnitine O-acetyltransferase): involved in, ISS

chemokine production (biological process, GO:0032602)
- A3DTN4 (Interleukin-1): involved in, IMP PMID:17275099

fatty acid beta-oxidation using acyl-CoA oxidase (biological process, GO:0033540)
- CRAT: involved in, ISS

intermembrane phospholipid transfer (biological process, GO:0120010)
- NME4: involved in, ISS

light absorption (biological process, GO:0016037)
- rh1: involved in, ISS
- lws: involved in, ISS
- rh2: involved in, ISS
- OPN1MSW: involved in, ISS

mRNA stabilization (biological process, GO:0048255)
- VIP: involved in, ISS

medium-chain fatty acid metabolic process (biological process, GO:0051791)
- CRAT: involved in, ISS

microtubule cytoskeleton organization (biological process, GO:0000226)
- GAPDH: involved in, ISS

muscle cell proliferation (biological process, GO:0033002)
- MSTN: involved in, ISS

negative regulation of myoblast proliferation (biological process, GO:2000818)
- MSTN: involved in, ISS

negative regulation of satellite cell differentiation (biological process, GO:1902725)
- Q7SX59: involved in, ISS
- MSTN: involved in, ISS

negative regulation of skeletal muscle satellite cell proliferation (biological process, GO:1902723)
- Q7SX59: involved in, ISS
- MSTN: involved in, ISS

neuron apoptotic process (biological process, GO:0051402)
- GAPDH: involved in, ISS

peptidyl-cysteine S-trans-nitrosylation (biological process, GO:0035606)
- GAPDH: involved in, ISS

positive regulation of canonical NF-kappaB signal transduction (biological process, GO:0043123)
- GAPDH: involved in, ISS

positive regulation of gene expression (biological process, GO:0010628)
- K0I5S7: involved in, ISS

positive regulation of lymphocyte proliferation (biological process, GO:0050671)
- IL-18: involved in, ISS

positive regulation of protein localization to plasma membrane (biological process, GO:1903078)
- Q7SX59: involved in, ISS

positive regulation of protein tyrosine kinase activity (biological process, GO:0061098)
- Q7SX59: involved in, ISS

positive regulation of type I interferon production (biological process, GO:0032481)
- GAPDH: involved in, ISS

positive regulation of type II interferon production (biological process, GO:0032729)
- IL-18: involved in, ISS

prolactin secretion (biological process, GO:0070459)
- VIP: involved in, ISS

protein K69-linked ufmylation (biological process, GO:1990592)
- UFM1: involved in, ISS

protein homotrimerization (biological process, GO:0070207)
- rh1: involved in, ISS
- lws: involved in, ISS

protein stabilization (biological process, GO:0050821)
- GAPDH: involved in, ISS

protein ufmylation (biological process, GO:0071569)
- UFM1: involved in, ISS

regulation of protein localization to plasma membrane (biological process, GO:1903076)
- Q7SX59: involved in, ISS

response to endoplasmic reticulum stress (biological process, GO:0034976)
- UFM1: involved in, ISS

response to lipopolysaccharide (biological process, GO:0032496)
- P15787 (Metallothionein-2): involved in, ISS

reticulophagy (biological process, GO:0061709)
- UFM1: involved in, ISS

short-chain fatty acid metabolic process (biological process, GO:0046459)
- CRAT: involved in, ISS

skeletal muscle satellite cell migration (biological process, GO:1902766)
- Q7SX59: involved in, ISS

wound healing, spreading of cells (biological process, GO:0044319)
- Q7SX59: involved in, ISS

L-lactate dehydrogenase (NAD+) activity (molecular function, GO:0004459)
- LDHB (L-lactate dehydrogenase B chain): enables, ISS
- LDHA (L-lactate dehydrogenase A chain): enables, ISS

acyl-CoA oxidase activity (molecular function, GO:0003997)
- CRAT: enables, ISS

alcohol dehydrogenase (NAD+) activity (molecular function, GO:0004022)
- ADH1: enables, ISS

carnitine O-acetyltransferase activity (molecular function, GO:0004092)
- CRAT: enables, ISS

carnitine O-octanoyltransferase activity (molecular function, GO:0008458)
- CRAT: enables, ISS

chloride ion binding (molecular function, GO:0031404)
- lws: enables, ISS

glyceraldehyde-3-phosphate dehydrogenase (NAD+) (phosphorylating) activity (molecular function, GO:0004365)
- GAPDH: enables, ISS

microtubule binding (molecular function, GO:0008017)
- GAPDH: enables, ISS

nuclear estrogen receptor activity (molecular function, GO:0030284)
- K0I5S7: enables, ISS

nucleoside diphosphate kinase activity (molecular function, GO:0004550)
- NME4: enables, ISS

peptidyl-cysteine S-nitrosylase activity (molecular function, GO:0035605)
- GAPDH: enables, ISS

phosphatidylglycerol transfer activity (molecular function, GO:0140339)
- NME4: enables, ISS

phospholipid binding (molecular function, GO:0005543)
- NME4: enables, ISS

protein binding (molecular function, GO:0005515)
- HBAA (Hemoglobin subunit alpha-A): enables, IPI with UniProtKB:P03129 PMID:12072504

protein homodimerization activity (molecular function, GO:0042803)
- rh1: enables, ISS
- lws: enables, ISS
- CRYAB (Alpha-crystallin B chain): enables, ISS

succinate-CoA ligase (ADP-forming) activity (molecular function, GO:0004775)
- SUCLA2: enables, EXP PMID:9765290
- SUCLG1 (Succinate--CoA ligase [ADP/GDP-forming] subunit alpha, mitochondrial): enables, EXP PMID:9765290

succinate-CoA ligase (GDP-forming) activity (molecular function, GO:0004776)
- SUCLG2: enables, EXP PMID:9765290
- SUCLG1: enables, EXP PMID:9765290

zinc ion binding (molecular function, GO:0008270)
- P15787: enables, ISS
